# eye morphogenesis

Organism: Homo sapiens
Source: Harmonizome dataset GO Biological Process Annotations 2023
Set type: biological process
Association: gene-biological process associations from curated gene annotations
Measurement: association by literature curation

The process in which the anatomical structures of the eye are generated and organized. (Gene Ontology, GO_0048592)

Genes (20):
TENM3 COL5A2 SHROOM2 COL5A1 ALDH1A3 AGTPBP1 IFT122 C12orf57 NF1 MFAP2 RARG FBN2 MFAP5 NIPBL SKI VEGFA FBN1 EFEMP1 NKD1 STAT3

Link: http://amigo.geneontology.org/amigo/term/GO_0048592
